# K562

Organism: Homo sapiens
Source: Harmonizome dataset Roadmap Epigenomics Cell and Tissue Gene Expression Profiles
Set type: cell type or tissue
Association: gene-cell type or tissue associations by differential expression of gene across cell types and tissues
Measurement: gene expression by RNA-seq

Human chronic myeloid leukemia in blast crisis established from the pleural effusion of a 53-year-old woman with chronic myeloid leukemia (CML) in blast crisis in 1970. (BRENDA Tissue and Enzyme Source Ontology, BTO_0000664)

High expression (1749):
C22orf39, HMBS, UBAC1, ZNF595, MAPK1, SMYD3, PDCD2, TOMM6, INSIG1, PRKAB1, CFAP161, RFESD, EIF2B3, ZNF175, ASH2L, SYCP2L, UFD1, FBXL13, ZC3HC1, DGCR8, SNAP29, CNOT10, TRIM27, PPIH, PSMB1,
KCNMB3, MAD2L1BP, KATNA1, CRKL, PPIL2, ELP6, TRIT1, NUP43, CEP85, FAM178B, NARF, PRICKLE4, SGMS1, TM4SF19, YDJC, TPTE, UROD, KLHDC10, CLIC1, ALDH1A2, ZSCAN9, HDAC3, PICALM, TMEM116, RHCE,
SLC25A37, SNRPC, UBE2L3, PACRGL, EEF1E1, UCHL5, DAP3, ZKSCAN3, CCDC116, TOP3B, EIF3I, STXBP5, RBM28, TMEM209, VAPA, HIRA, ZNF252P-AS1, ARV1, MTX2, NEU3, HEMK2, POLR1H, PLCD1, FBXO6, PSMG1,
ELP4, PYCR2, HBG2, TBPL1, ABCB10, DNAJC9, CRPPA, MKRN2, CEP44, ZNF442, LMLN, C6orf52, IQUB, HNRNPLL, ATP6V1F, SF3A3, SDHAF3, YIF1B, TBCE, HDDC2, RPA2, OXSM, FASTKD4, MSH5, TTC27,
BBS4, CDC45, ADAMTS14, TMEM69, ACTR6, ANAPC5, HAT1, TRUB2, CLCC1, MSH5-SAPCD1, ZCCHC4, DYNLT2, ORC3, NTRK1, ATP23, PSMD5, POLR1E, MPP1, KLHL12, AGK, ATP5MC3, XPO7, SNRPD2, PPIE, PHF19,
NUP133, SNRNP40, SWI5, HP1BP3, TRAP1, LRIF1, ZNF621, SKIC8, RINT1, KARS1, PRKAR2B, TAF8, LIAS, MTREX, INTS8, TRAPPC8, TRAFD1, ZNF562, NSMCE2, AK2, ARL4A, IDH3B, PGM2, SERHL2, TMEM258,
TARS2, ZNF311, TIMM23, RAD18, ANAPC7, CDC23, USP39, DUS4L, DNAH14, WDR12, PDCD6IP, SF3B5, TBP, FADS1, TMEM14B, ZNF77, MKS1, ACSM3, MLH1, PITHD1, ZNF473, KCTD20, ATP5PB, UAP1, ARL15,
TSEN15, NUP205, STRIP2, ANKRD27, AUNIP, CEP76, ZNF726, FBL, ERAL1, SEC24C, CPOX, POLR1C, SEH1L, XPO5, KDM1B, DLEU1, H2BC11, ACSS2, TNPO3, ZNF852, AFG2A, CCT8, NUP62CL, ARHGAP6, ZSCAN12,
RCC1, AASDH, GTF2H2C, UQCRH, MYCBP, GTF2H4, ZUP1, PSMA5, PA2G4, NQO2, PRMT5, ANAPC10, WRN, EYA3, IQCC, TULP2, CEP57L1, NUP107, POT1, MCTS1, HDAC1, ICAM5, LANCL3, ANKMY2, RTL10,
IFT25, H2BC12, DPH5, THUMPD3, PPIL1, EZH2, EIF2B1, CNBD2, VAMP7, POLR3K, EFTUD2, LRRC69, TIMM23B, TOMM5, ERI2, TBC1D23, CHCHD4, FASTKD1, LAS1L, ZNF280B, AIG1, FAM27B, BLTP3A, TRAPPC4, BSDC1,
GPBP1L1, COP1, ABHD16A, ILF2, RAD21L1, THOC2, ATP5F1B, NMD3, AFG1L, PPP1R8, ZNF518B, DLD, TIMM17A, SHPRH, BRD8, GFM2, VIRMA, DEPDC4, GNL2, NAT10, NAPG, FCGR2A, DDX41, C2orf15, FAM216A,
ODR4, LYSMD3, FRRS1, PDCD2L, MED20, NFE2, NUP37, GTPBP2, MTFR2, ZNF30, SDHB, GP6, LTN1, ARMC10, ZBTB5, METTL2B, YOD1, PDCD10, PIGC, HSPA14, LIN9, GTF2H3, BLVRB, VPS33B, ORC4,
TMEM161B, MMADHC, ECD, DCAF13, GPANK1, PIM1, KHDC4, BID, PLRG1, DONSON, ADAT2, OSBPL9, KRIT1, SIKE1, MYEOV, SOHLH2, GPHRB, NSUN4, ZNF436-AS1, UBL5, ZNF239, ZNF485, HBS1L, H2AC11, HMBOX1,
C9orf163, TBCCD1, ZYG11A, CLNS1A, ATPSCKMT, LRRC8B, COPZ1, DDX55, DFFB, VPS25, EIF2D, POC5, RUVBL2, EPM2AIP1, ZSCAN32, DCAF16, TALDO1, GTPBP10, YRDC, ZNF558, CPLANE2, EIF2B5, TMEM14C, PPA1, BNIP1,
PPOX, CYREN, HIKESHI, GSS, ERCC8, SLC25A19, PWP2, CCT7, WDR3, NCBP1, RAD51C, UBN2, KCNH4, PCCB, ATF2, LARP4B, TRMT11, RBM41, LSM7, TUBE1, TYW2, RANBP1, UBE2G2, TTI1, PSMG4,
LCA5L, GORASP1, CHML, KEL, DPH6, AP3M1, SEPTIN7P9, CPED1, TFB2M, NOP10, ZNF789, TTC4, PTRH2, C4orf33, FOXRED1, METTL4, SLC25A41, SRP9, DKC1, INIP, PGBD2, NVL, FIRRM, NUDT3, PRPS1,
NRDC, ST7-OT4, CEP43, PSMB7, STAR, PCMT1, GPHRA, VPS52, CAPZA1, MRTO4, PRUNE1, EPRS1, GALK2, CENPL, NOXRED1, ZNF440, PRPF38A, PMPCA, LEKR1, DYNC2I1, ATG5, EIF4H, ABITRAM, SRPK1, SENP5,
HSP90AB1, ACTL6A, METTL5, SIRAL2, WDR59, OLA1, LDHA, PDIK1L, POLR2B, AMMECR1, CEP192, TSEN2, C1ORF134, RAD1, NEMP1, TFRC, CASP9, NUP155, MED23, MAPKAPK5, CCT3, PRIM1, NAE1, COCH, TRMT1L,
NME1, C6orf89, LDAH, SLC39A3, BMP2K, ANKS6, ABT1, C8orf44, TAS2R4, UBA2, PTCD2, CCDC163, ZNF816, COA7, ZNF619, TMLHE, TUBA1C, C5orf34, MBLAC2, NUP85, PDSS1, CCT2, EIF3M, PSMD13, PSMC2,
ACTR3C, TATDN3, ZNF257, ZNF321P, DDB1, SLBP, ZNF169, CCNH, TIMM10B, SLC25A17, PRMT3, DCAF17, ZNF74, WDR27, NUP214, NUP153, C1orf174, DARS1, KIF22, HAX1, ZCCHC7, PPIP5K2, EFHB, PUS7L, HACL1,
SS18L2, IMMP2L, SAPCD1, MECR, NUP58, EED, TAF9, CYB5R5, EME1, PHB1, NAIF1, TRAPPC3, WDR36, HNRNPF, TIMM17B, ANKRD17, TBC1D31, MCM8, LEPR, RFC5, STIL, TADA1, DDX1, IPO11, PHF7,
GHITM, TPMT, GNB1L, TAFA2, FECH, ZNF100, CCT5, TUBGCP4, FARSB, TTC21B, GALNT12, FANCD2, NIPSNAP3A, KIF2C, TAF12, NSL1, PYCR1, ATP5PO, RCCD1, PDP2, INTS7, RAB28, GOSR2, TAF11, SUPV3L1,
ZNF717, FIGNL1, ZNF512, TRMT2A, ZNF24, NOL9, PPIA, ITGB3BP, CDKAL1, RUMY1, COPG2, DCAF10, FASTKD3, CUL1, UBE2T, ACRBP, HAUS2, CEP72, SLC27A5, NUDT13, H3C10, STARD8, NUP160, THOC3, INTS13,
UQCC6, RFWD3, DSN1, WRAP73, FAM20B, SLC25A40, ZBED10P, DMXL1, ZRANB2, GJA9, TMEM41A, BLOC1S5, PIH1D1, DHX35, PHB2, TSLIG2, PSMB3, LRRIQ3, TRAPPC11, ASAH2B, SPMIP8, INTS9, ZRANB3, CEP20, DCUN1D5,
METTL3, HACE1, PDCD6, GTF2H2, WDCP, UBE2N, SNRNP25, RIMOC1, TAS2R5, UBA6, NFATC3, PSMA1, BPNT1, NUP35, THAP12, RIMBP3C, MTIF2, SLC35D4, ATP6AP1L, SDE2, DARS2, APIP, TTF2, FANCB, TMEM60,
METTL13, CEP295, ORC1, VRK1, ALDOC, DNAJC6, NME1-NME2, GGPS1, FBXO45, FBXO4, CATSPER3, RRH, KNTC1, TANGO2, CIAPIN1, KBTBD3, POLR2G, UQCRC2, RNF32-DT, RUMY2, RASGEF1A, EFHC2, PLA2G12A, ATP7A, BYSL,
UBL4A, ATP6V0A2, ZNF28, PRMT9, NCAPG2, PSMD4, PAICS, PFKFB4, TGDS, ZFC3H1, SLC37A3, ESS2, GAR1, PGK1, LRIG2, SSX2IP, TIMM8A, ZNF701, ACTR5, H2AC15, USP48, NUDCD2, H2AC6, PCTP, RABEPK,
FAM27C, NUDCD1, KMT5A, COG5, LARS2, IFT56, RBBP5, FBXO5, THAP7, TMEM41B, UTP4, PSMD14, PTCD3, STX2, SPIN2A, MAT2A, NUP54, ZFP69, TSN, NCAPD3, STRA13, MTBP, C11ORF48, MINDY4, PIH1D2,
MAP3K7, ZBTB26, USP45, KTN1-AS1, BRK1, MKLN1, RBBP7, POLR2C, GNRH1, UTP11, DNASE1L2, ESD, CLEC18B, SNRPE, CLHC1, TBC1D22B, NFXL1, TIPRL, CSTF2, UBE2E1, SMG8, MRRF, ZMYM1, CDK4, CMBL,
COPS3, IMMP1L, SFT2D1, MTERF1, TDRKH, UTP6, SLC10A7, DMC1, EXOSC2, METTL15, CASS4, RAN, RIMBP3, ZNF12, ATAD2, REXO2, SLC25A52, LRIT3, PARS2, LETMD1, GALNT5, SAXO2, NOP16, TSTD2, RTN4IP1,
THOC1, HINT1, ZNF441, SENP1, GAB3, ADSL, CZIB, MARCHF6, NBAS, DUSP12, ZCCHC17, POLA2, CPEB1, PPM1F, ZNF7, RUMY3, RUMY4, POLR2H, SPIN4, RHEBL1, EIF3B, ELOVL5, LBR, DLAT, HSPA8,
CHRNA10, LAMTOR5, MCM7, TMEM126B, SNHG32, ZBTB34, H2BC15, LINC01590, FANCE, CFAP251, WDR70, EEF1AKMT3, GSTO1, FPGT, CDC7, BRAF, SEPTIN8, TAF5L, VDAC3, FOXD4L1, KLHL18, INTS14, TAF2, EMC3, USP15,
ATP5F1C, ADCY10, HSD17B10, AARS1, NDC80, RAB27A, SCLT1, PPP2R5A, SUSD1, GLB1L2, OTUD6B, TFR2, BCL2L13, ERI1, CCT6A, BRIX1, KLHL10, TXNL4B, INTS4, RLIG1, POLR1B, CISH, CHD1L, S100PBP, ZNF782,
DPM2, PTER, TMEM135, MIPOL1, UQCC4, NCOA4, MAPDA, SUPT4H1, ZNF584, POFUT4, NGLY1, SS18, LINC02901, PCID2, RAG1, NDUFS3, NUP98, FBXO42, ZNF530, CDK1, POLB, WDR5B, ZMYM4, ZHX1, STAG3L4,
JRKL, FBXO22, UBE3D, WDR75, THAP6, THUMPD2, SPAG5, MYB, ZNF808, BRCA1, SPC25, LYRM7, IMP4, CD58, HAUS8, ABCE1, ZGRF1, AGAP6, ZNHIT3, TUBD1, EEF1AKMT2, TSGA13, NDC1, GLO1, AKR1E2,
DCLRE1A, EFCAB11, MAP3K4, ZNF672, ERMAP, BUB1, NOM1, RFC2, BUB3, VBP1, FH, LSM11, ASAH2, GART, ATP8B3, MMS22L, PIK3CB, ALG8, INTS12, WDR77, EARS2, ZNF215, ZPR1, HINFP, PDK1,
HMGN4, BET1, SLC17A7, POLG2, PER3, ST7L, ETFA, CRYZL1, FDXACB1, ZNF283, PAK1IP1, PGBD4, DYNC2LI1, TAMM41, PHOSPHO2, ABRAXAS1, ZNF449, THOC5, POLE3, TIMM50, POLD2, LSM2, GPR3, KHDC1, TSNAX,
GEN1, SSBP1, TCEANC2, RHOT1, PSMA2, METAP1D, EXOSC8, PSMB2, KRT10-AS1, ENO1, INTS2, RCL1, SLC60A2, TAS2R20, TEC, ACTR3B, RARS1, ELP2, C14orf93, DNA2, MLLT10, ZBTB35, CCDC15, CDCA8, HMG20A,
TMOD4, MTHFR, ANAPC1, ZNF451, ZWINT, NUDT5, ELP1, AHI1, WDR4, GET1, C5orf22, NUP42, TENT2, STYXL1, GTF3C3, CHEK2, ODC1, TBC1D7, RBM15, MEIG1, CENPC, COPS5, NSUN2, SNHG15, PRELID2,
MAD2L1, NKRF, PPHLN1, USP20, MTERF3, RNF181, MAPK8, ZNF322P1, DHX9, SAAL1, ADAMTS3, ZNF468, PTBP3, PRC1, IBA57-DT, GPN1, TPST2, LSM3, CRCP, DPH2, PHKB, MTO1, NAA35, RAD51, NFS1,
OXSR1, USP33, GLE1, TRNT1, FANCI, QTGAL, SLC10A4, RANBP9, PPIP5K1, PLK4, BLM, TMEM242, NIF3L1, CLIC2, CHCHD2, GRIK1-AS2, FBXO24, DYRK3, GMNN, TSACC, CYRIB, ZNF572, COX7B, AGBL3, MIIP,
FBXL4, DRC8, CFAP53, STAT5B, RIPOR3, IFITM1, ZNF143, ZHX1-C8orf76, FARS2, RBM45, COPS4, ARHGAP11B, RPUSD4, FDFT1, OGFOD2, ARG2, ASCC1, TTLL13, MIOS, SNX9, SUPT7L, SBNO1, FSAF1, MORN4, MTMR8,
XRCC2, ZDHHC4, AIRIM, ZNF555, MCM3, DIMT1, EIF2AK1, NCAM2, RWDD3, COQ3, TIGD7, SOCS2, KIAA1586, ELAPOR2, STAT5A, NUDT6, TCERG1, ANKRD20A2P, ZC3H15, UHMK1, ARNT, SCML2, CSPP1, FKBP15, EIF3J,
RMND5B, MRPL58, PABIR3, FANCL, PSMD8, DHDH, ZNF396, PPT2, ZNF681, CFAP418, CIAO2A, ATF1, UQCRFS1, HSDL2-AS1, PPAT, SLC30A6, MTHFD2L, ICE2, EXO1, COQ4, PUDP, RBIS, POLE2, MTERF2, NELFCD,
RPA3, CPSF4, MSH2, NME2, NPAT, XPOT, ISG20L2, EXOC6, TUBGCP5, GDAP2, GOLGA6L10, SMC6, MPLKIP, ZNF765, LRPPRC, SFXN1, EPHB6, QRSL1, TRMT13, IDI1, RPP38, NOL11, THNSL1, RBM27, DDHD2,
COPA, GEMIN2, PNPT1, MROH7, AASDHPPT, ATP6V1G2-DDX39B, ZNF57, VRK2, KIAA1143, ZSWIM3, ZNF273, PSMD10, EDC3, CKLF-CMTM1, CYC1, PDRG1, POLR3D, EPB41, TMEM217, POP5, PLEKHH2, TMX2, ZC3H18-DT, GORASP2, CCT4,
MTRNR2L8, SYNGR3, TYMS, GPKOW, COG4, RGS9BP, NSUN6, INTS10, SLC18B1, TPGS2, UBE2K, EXOSC9, HSPA1L, CDC25C, ZNF823, FBXO48, NARS1, MTRR, MTPN, TMED9, GALNT11, SENP8, AGAP5, POLR3A, PCGF6,
CCDC62, PRPF40A, AKNAD1, TAF5, ALG10, MPHOSPH9, TPR, MTNAP1, MCM4, P2RY1, PCLAF, HSD17B7, CCNA2, TCAIM, HSP90AA1, FBH1, NKAPD1, JAK2, AQR, DCTN5, SRSF7, ZSCAN5B, CTH, PHF5A, MEA1,
ZNF519, PIGP, CLEC18C, H4C9, PAXIP1, IQCH, TCP1, ARL6IP6, TTC32, ATAD5, ITGA2B, TRNAU1AP, NAA25, EOLA2, ACYP1, AIFM1, SETDB1, SRP72, COPB1, PUS7, TUBB, STOML2, GTPBP4, CD46, ING3,
SPC24, PIGF, SLC43A3, SDF2L1, EFCAB8, SASS6, VTA1, CENPO, ANKRD37, PLD6, ABCC4, KIF9, ANKRD20A4P, KCNK4, TMEM81, PRG2, HFM1, DDX18, BRAP, PPP2R5C, LYG1, CFAP97, H2BC8, PCBD2, FAM53A,
ACOT13, RPF2, DUSP19, TAF4B, CREG1, TMEM50A, ZNF318, TDG, C6orf163, CLCNKA, CENPN, ZNF799, PEX1, KIAA0586, AGO3, FEN1, TAF1A, XPO1, SLC30A5, LEAP2, P4HA1, RTCB, GTF3C5, PIGU, DGUOK,
TMEM9, SEC13, TOPBP1, TMEM168, LIN54, CRY1, AGPS, MCM6, PRIMPOL, RIOK2, COMT, RAC3, H2BC4, STON2, TPI1, ZSCAN22, HCG27, DNAJC24, EXOC4, ZNF529, GNL3L, GSTCD, SLC26A7, TNFRSF8, BOLA3,
TBX19, RAD51AP1, CRLS1, UBR3, COPB2, UBR2, SLC50A1, PPP1R42, METTL17, KNL1, RNF8, APTX, LRRC61, SACM1L, THEM4, MTF2, CFAP119, RACK1, DDX23, ZCCHC10, TMCO1, LSM5, TMEM68, ANKRD42, NDUFAF6,
TSLIG1, PBK, WEE1, NFATC2IP, ABCB7, TEFM, TMEM74B, MPZ, TIMM10, SNRPEP2, BUD23, ZNF322, ALKBH1, CLASP2, NIPA1, MSH4, MYSM1, DDX21, PARPBP, BET1L, DHRS2, TMEM267, KRT10, CDC14A, CLPX,
RPUSD3, PGBD1, UBP1, CNOT11, NDUFAF4, SKA2P1, NOAZFP, SPIN2B, WDR53, EXOSC3, FAAP24, E2F3, NOC2L, MTOR, NEK2, VMA21, DNAI4, H2BC7, PSMA4, CENPQ, PNP, ZNF320, BLOC1S4, ADIPOR1, CCHCR1,
FANCM, ZNF692, EXOSC7, NLK, INTS6L, POLD1, TTLL3, DTNBP1, EIF1AD, GOLPH3L, SMIM8, GUCA1B, UBQLN4, RNF169, ZNF891, METAP2, H4C14, PAAF1, DLX4, ROPN1L, PSMA3, SUGP2, CKS1B, FAF1, RFC4,
GPATCH11, FAM227B, METTL18, HHEX, CMTR1, C17orf58, NOTUM, MISO1, ZNF17, PARK7, SLC22A4, ZNF670, TXNRD2, CDC27, NUP188, TXNDC12, TAS2R31, TRMT10A, ZNF138, GPN3, SRSF1, ZNF788P, ZW10, FAM185A, PMPCB,
ALG6, GAPVD1, POLR2D, LRP2BP, COMMD1, CFAP69, GPN2, GNAT2, HMGB2, GPR68, PPA2, H4C15, H1-2, HDDC3, MIS18A, NEIL3, MYLK3, TEX30, MRS2, UFSP2, MOB1B, U2SURP, OTUD3, H4C5, TMEM138,
DDI2, PAQR3, CDC42SE1, SRRD, WDR55, CKLF, ADAMTSL4, MORF4L2, COIL, NCAPG, ZKSCAN4, PTGER3, CMC2, H3C15, RSL24D1, ZMYND8, SAP30, TMEM38B, YEATS4, ZNF514, DHFR, ZNF474, KLHL8, HSPA6, REPIN1,
MATN1, DCTN4, MIF4GD, PEX3, WHR1, VMA22, ZNF684, ZKSCAN5, H4C2, ZNF124, CFAP206, DCAF12, ATAD2B, C18ORF21, ZNG1F, NET1, H2AC25, TRAPPC13, CFAP58, ANKRD20A1, MTR, XPNPEP3, RPP40, CNST, SLC25A33,
IL9R, SNRPA1, ATP5MG, RAD17, CCNE2, MBOAT2, DRG1, KYAT3, WDR76, NUDT12, AGAP4, CDC42BPA, CKAP5, GDPD1, GMPS, HLTF, NUF2, ZNF582, GRPEL2, DHX15, PRELID1, H3C14, RAB3GAP2, BABAM1, PPIF,
TAF1D, TLR5, RCOR1, STRBP, HILPDA, LYL1, SOD1, DHRS11, LMO2, HARS2, ARL17A, C8orf76, E2F6, NOL8, ZNF665, NOB1, TUBA1B, PRKCB, POLR3E, ERMARD, NOLC1, RPRD1B, NUDT4, MYO19, LYPLA1,
TFPI, POLH, DHRS13, TESMIN, ORC5, CFAP68, ADGRV1, RNF32, NSDHL, ATP2A1, CDC16, ZNF391, ASB3, CSTF1, ACAT2, RABGGTB, SUV39H1, CAT, DRAM2, CDK2, DNAJC8, PIGL, COX6A1P2, ANK1, TMED8,
AMPD3, CCNC, LYRM4, PRR3, BRF2, TEX12, CENPK, MED28, BAG2, ZNF674, CPNE7, GK5, AKAP11, PIGV, TRMT10C, PIM2, NRIP3, PIGA, DCAF4, SNCG, LIG3, AFG3L2, HAUS4, DDX50, FADS3,
MTMR4, CETN3, ZFAND6, EEIG2, ZNF354B, DCAF4L1, SPG11, ABCF2, H4C8, ZWILCH, C12orf76, STIP1, SETD4, LCMT2, ZSCAN31, EXOSC10, FAH, PSTK, CIAO1, TMEM231, PSMG3, PEX7, ACAT1, ALDOA, SLC25A51,
RRP8, AAGAB, MBD4, ZFP62, CENPBD1P, TFAM, RCHY1, MORC3, TAS2R19, CCDC121, ZNF792, FKBPL, GNAI3, EBP, POLE, FAM117A, ATP5MF-PTCD1, DYNLT1, SNRPD1, ZFP69B, ZBTB11, PRP4K, CBX3, ENOX2, HLCS,
MARCHF3, XYLB, TXN2, DTL, HIC2, GATAD1, ODAD1, RLF, GTF2E2, NANS, PARP2, CLTCL1, PRKAG1, ARMC1, PDHA1, TYW3, EPCIP-AS1, OIP5, THG1L, C9orf78, EEF1A1, RICTOR, EID2B, SLC38A5, AAAS,
ATP5MF, MRE11, KLHL27, ZNF780A, C1orf74, VMP1, NDUFAF7, TBL1XR1, TP53BP1, CSKMT, UTP14A, PLCXD1, KLHL17, CRLF3, PPIAL4G, SLC5A3, PLAC8L1, POLK, OXNAD1, NEK8, ZBTB37, ZNF184, USP49, ELF2, STRN,
RFC3, TAF1L, ARHGEF19, ZKSCAN8, CFAP210, NDUFS5, ACP1, GFM1, PAN2, EXOSC1, EIF3D, SRP68, ZNF195, KDM1A, XRCC4, SLC30A9, EFCAB12, SCCPDH, TMCO6, IL23A, DPH7, DDX20, BCCIP, TOR3A, PIGN,
TFB1M, OSBPL3, STMP1, BTAF1, RBMX2, MND1, PMS2, PRDX6, EPS15, CYP2R1, DLEU2L, LINC01560, TRIP13, HEPH, DOLPP1, KIFC1, NLRP2, ZNF627, RBL1, PNRC2, LONRF3, ZNF274, BTBD8, VARS2

Low expression (1219):
ZNF836, DIAPH2, HLA-A, ALDH3A2, CDIP1, ZNF875, ARMH3, CAMK2D, SCML1, AHR, HEG1, APP, SULF2, RORA, ZBED3, MYG1, DISP1, SVIL, PGM1, CALD1, LXN, DEMA1, TCEAL4, RNF135, SLC44A1,
MGMT, MTAP, TNS3, MDFIC, PATJ, RFTN1, BACE1, H1-0, AKAP13, MAP9, LIPA, ACOT2, PTPRM, ZFP28, TLE1, DTX3, MVB12B, GPX1, DIP2C, NID1, EPHA4, TRIM26, PLPP1, LRP3, NEDD9,
ACOT1, ABR, FAM20C, H2AJ, ALDH7A1, ZNF362, RIN2, SGCB, WWC3, NIPAL2, ZNF155, WFS1, PLPP5, RBPMS, CYFIP2, SPTAN1, NHSL1, PALLD, TUB, EHD3, MAP3K13, ACTA2, UTRN, PKD2, FAM221A,
TNFRSF10D, ZNF829, PTGR1, KLF13, UBE2R2, KIAA1671, SOX4, CPLANE1, MTUS1, PEX11A, SAT2, MPRIP, CEP112, MYO1B, SPTBN1, OSBPL1A, FOXN3, XYLT1, ACP6, ARHGAP31, STARD13, ZNF71, SYNE2, SCHIP1, PPP3CA,
FRMD4B, ZRANB1, GNAS, CTSO, ZNF703, TTC9, LRIG1, PSD3, CKAP4, SYNJ2BP, CCDC40, MLLT3, HERC5, HMSD, NECTIN1, ATP10D, ALCAM, ZFHX3, GNAI1, NOTCH2, UBTD2, INO80B, ABLIM1, TCEAL3, ZDHHC1,
HMOX1, SYNE1, IFT27, TINF2, ARHGAP32, PBX3, PRSS23, TTC39C, GAS7, TBCEL, ZDBF2, FOCAD, ZNF256, SNX21, PCNX2, MYO5C, SCRN1, SERPINE2, MORC4, CYP2U1, SIPA1L2, GCA, KLF7, COL5A1, SLC16A7,
TIMP2, LIAT1, JAG1, IQCJ-SCHIP1, PAM, ZNF606, IGFBP2, CEP126, ARHGAP26, HLA-C, MB21D2, APMAP, ZBTB4, WIPF2, PHLDA3, MAP2K6, DSEL, ZMYND11, HLA-B, RNF11, NOXO1, ZNF132, CCDC97, FARP1, JAZF1,
BRI3, ZFAND5, SLC8A1, CD302, UBE2Q1, UBL3, TGFBR2, CDC50A, PROM1, FAM168A, IGFBP7, TRIO, TMEM254, SEMA6A, PRXL2A, PLS3, ABHD12, SGCE, PCDHGA10, TECPR2, CELSR1, ABLIM2, LAMP1, DOCK5, ATL1,
EIF4E2, GOLM1, ZSCAN16, DNAJB2, TRIM8, IRF2BP2, MED29, AKR1B1, CLSTN1, LOX, ZNF516, AASS, CREBL2, MTX3, FAM110B, ZNF264, C14orf132, TCF7L1, ITGA3, RGS3, MSRB3, SAMD12, FAM107B, BDH1, ITGA1,
IRF2BPL, IL12A, PFN2, OSBPL10, GABARAP, SERPINB8, DLL1, FRY, RHOBTB2, MAMLD1, CRIM1, CARMIL1, PMEPA1, TXNDC15, EPDR1, RGL1, TNFRSF19, RNF167, STX8, PLEKHG3, SH3KBP1, ZBED1, PARP11, UBE2H, MYH9,
NINJ1, ARHGEF4, PLEKHA6, DUSP6, APPL1, DUSP4, GPR137B, PDP1, MN1, ZNF331, ZNF605, HDX, CABLES1, TUBG2, FGFR2, EIF3F, MGLL, HIF1A, PDE9A, ZFP36L1, LRFN3, SNRPN, MAGED4B, DEDD, NTN4,
ZFP90, KLHL25, LIMCH1, BACE2, SPSB1, PCDHGB7, BMAL1, MYLK, TBC1D16, RAB11FIP3, MATN2, STK24, PCDHGA12, CALM1, GRAMD1C, ZNF462, SOBP, RHOB, FMNL2, SCD5, CHST15, CTDNEP1, SNX7, WBP1, ZFAND3,
TRIOBP, PCDHGC3, PCDHGC4, LITAF, PARP8, PNRC1, LOXL1, STAMBPL1, SLC9A9, SLFN5, TRAPPC1, CNN3, ARFGEF3, RECK, ARHGAP17, HEBP1, PCDHGA11, ZNF223, NCK2, AMDHD1, ZNF470, ME3, SLC25A27, PSME1, DPYSL2,
PCDHGA7, EXT1, TCF7L2, PCDHGC5, CHMP4B, TBCB, HOMER2, MEF2D, ALG12, SNURF, CFL2, LPAR6, DSE, DTX4, FAM169A, ARHGEF18, FAM174A, NPAS2, SOX13, TMEM127, PDK2, MAGEE1, CREB3, MCTP1, TRPV1,
ZNF135, HIF1AN, NINL, KANK1, BACC1, UST, DCLK2, CNP, QPCT, DDX60, GAA, DHRS7, ITGA6, IGF1R, CAMK1D, ABCA1, IRF5, PCDHGB6, NUDT10, ULK2, ZNF827, IAH1, ZNF568, ITPKB, ARHGEF9,
ZNF302, ZNF154, GTPBP6, AFAP1L1, ITM2B, PDE4D, P4HTM, ARSD, ABHD17C, SH2D4A, PRKG1, SH3BP4, KIAA0930, ADAM23, CAMLG, ZSWIM9, HYI, GLTP, RETREG1, MAP2K3, MX1, SETBP1, SORBS3, SPATA6, CDIPT,
MFF, IVD, ARL6IP5, RNASEK, FBXO21, FGD1, CYP2J2, ZC2HC1A, TBC1D17, XKR6, FAS, KLF12, AFAP1, ARL4C, PCDHGB4, EXOC7, FBXL22, PEPD, INSR, SLC16A14, RAB15, EMC10, CTSD, NAA60, SLC22A17,
TRIM2, ANKRD65, IPCEF1, LY75-CD302, PCNX1, TLL2, SLCO3A1, CMTM8, GALNS, RAPH1, STK39, BTG1, SPAG16, KLHL29, FAM171B, NPC2, MBP, RBM15B, THBS2, PCDHGA8, PCDHGA2, CPM, MAGED1, DAB2IP, H6PD,
SUPT5H, ZNF618, INF2, MAF, EMB, JAM3, SMG6, PITPNC1, KIAA1217, CACHD1, PTP4A1, IRS1, ZNF354C, CD99, KCTD17, PCDHGA3, GPS2, RELB, ANKRD11, SRGAP1, ZER1, CITED4, ARMCX1, DLGAP4, TMEM42,
NECTIN3, TPM2, NREP, ZNF880, REPS2, MYEF2, TGFB1I1, MFAP3L, SMIM14, CHRNE, MYOF, DENND2B, CACFD1, EPS8, TESK1, PARVA, IFFO1, SSH3, SORL1, NXF1, HCFC1R1, PACS2, SESTD1, FMN1, LGALS3BP,
TIAM1, ARHGAP1, SLC49A4, ETS1, ZNF790, MYO5A, PCSK5, OSCP1, ZSCAN18, LMF1, RHOA, DENND2A, DNAJA2, TSR3, RNF152, ARHGDIA, PYGB, UBASH3B, ZNF287, BRD1, FTH1, APBB1, BCL9L, CASK, PCDHGB1,
LYNX1, SEL1L, MARCHF2, ITGA2, LARGE1, HS6ST1, GNG2, DPYSL3, NRXN3, SLC17A9, PLEKHA1, MAN2B1, PIGT, PCDHGA5, SIPA1L3, MAP1LC3A, GLIS3, PIP4P1, PRKACB, TFPT, APBA1, ADAMTS15, CYB5D2, TMSB10, CCDC3,
HACD2, PCDHGA6, RTL5, GPC1, CHMP2B, NXN, PJA1, VXN, BMPR2, SARM1, ARL10, RABAC1, ZNF469, ARMCX4, DKK3, VAX2, CDK18, NPEPL1, ANK2, RAB14, PCDHGA1, SLC26A11, SHROOM3, ZNF506, FOXJ2,
BOLA1, DCTN1, IFT38, GLT8D2, ZNF682, SCARB2, SEMA3C, DYNC2H1, SH2B2, THAP10, ACKR3, SEC14L2, MCC, MARCKS, LRP1, CREBBP, PAFAH1B1, TFE3, S100A10, ADAMTS13, ADAMTS1, DPP9, ATN1, ZNF141, TSC22D1,
ADCY9, PPP1R13B, NAGS, CALCRL, OPTN, LRATD2, NPTN, PLEC, C1orf21, PINK1, RAB34, ZNF793, USP11, MCRIP1, MIDN, PCDHGB2, USF2, ENPP2, MAPK10, PPCS, TP53, MRTFA, PSEN1, PTEN, CTTNBP2,
RNLS, TMEM229B, AP3D1, GSPT2, UBE2L6, KCNIP3, PCDHB5, MAP2K2, SELENON, TOB2, NID2, VPS4B, ARHGEF10L, ATP9A, WWP2, SPATA20, TMTC1, CTBP2, SPATA13, SH3PXD2B, HLA-F, ACP2, IRS2, MAPK7, MTSS1,
ZNF773, RCN1, DENND11, NLGN4X, EVC, DYNC1LI2, CSK, ADGRA3, PKIG, ERGIC1, ZNF610, YLPM1, DVL2, GSTT2, SH3RF1, ARSA, SLC1A3, LIMS2, LRRC49, GINM1, ARF6, ZCCHC14, SART1, LATS2, IFFO2,
ERC1, GSTT2B, AP2A2, ACTG1, NLRX1, COL6A1, FAM167B, SAP18, TPRG1L, MEF2A, CLDN1, ARL4D, PNPLA6, ANKRD6, PRKCSH, NPNT, ABRACL, ZNF358, EP300, COL5A2, EPN1, DYRK1B, RTL6, TBC1D8B, OLFML2A,
ACTB, YPEL3, SSH1, DERA, SWAP70, ESYT3, ANXA6, GPR157, ECHDC2, TSC2, IGSF8, GLG1, RAB11B, ATP6V0C, NT5E, MCTP2, CRTC1, RNF31, CLDN23, TMEM115, TSC22D3, CLMB, CAPZB, PLEKHG5, PCDHB14,
PACS1, GNB5, PPP1R36, DSTN, IGFBP3, ARHGEF26, PLSCR3, BMP2, ZNF461, RADX, C1QTNF4, NAGK, ARHGAP35, NMB, IFI6, SF3A1, IGSF9B, CHD8, ADD1, IFI27L2, OSBPL11, PTPN14, ARB2A, NPHP1, ZNF549,
PLAA, RARA, VCAN, TANC1, TMEM184B, YAP1, TAX1BP3, THTPA, HACL2, TSPAN6, LMF2, HNRNPUL2, LGALSL, ALDH1A3, OTULINL, DRAP1, PNKP, PCBP4, FABP3, RASD1, CIC, ACAA2, TCEAL1, PTGER4, BIN1,
ZNF513, DENND2D, NBEA, SYNPO, RANGRF, CUX1, FBXL17, UPP1, SNN, EPB41L4A, ATXN1, BCL11B, FOXO1, RXRA, MTARC1, ARNT2, CCDC149, FBXW4, MTMR10, KDM2A, SCAF1, ELK3, PROM2, INPP5A, P4HB,
GAS1, FSTL1, RBMS1, GPX7, C12orf75, MAMDC2, PRKCE, BMERB1, MEST, GRM2, NCOR2, CYB5R3, VGLL4, ATP1B1, PLD2, LY75, NCAM1, LAMC1, PLGRKT, TGFBI, CAMK2N1, POLR2A, MEGF8, BAG5, EVA1C,
CHKB, ACACB, GNAL, GTF3C1, ZYX, FHL1, FXYD6, VEZF1, HTRA1, PRAF2, EFNA5, RAB21, PPP2R5E, COL16A1, SKI, DNAJC15, FAM111B, ROBO1, NEO1, SF1, BTBD2, MINK1, CTDP1, APBB2, PARD3B,
ABAT, RHBDD2, TPST1, AANAT, ULK1, CHST3, PBDC1, PRKACA, MICALL1, AKAP17A, RASD2, ZNF444, CRYBG3, TTLL9, SHANK3, CCN1, SPCS1, TM9SF1, HDAC9, MICU3, SPNS1, CD81, GIT1, SPAG7, TBC1D1,
GBA1, SLC2A6, COQ10B, PSMF1, ZNF219, DAG1, SEPTIN9, GLI3, RASSF4, PXDC1, ANXA5, RFLNB, RCBTB2, VPS4A, GSDMD, CNPY3, DUSP2, CLU, ADGRG1, PRRC2B, SH3GLB1, NRN1, IDS, SF3B4, CYP26B1,
COBLL1, KBTBD11, MYADM, ECE1, SCAND1, FAM50B, RRBP1, CDC42EP3, ZMIZ1, CBX6, AKT3, LRRN1, IFIT1, WIZ, SNED1, RETREG2, SPHK2, PAG1, PM20D2, ZFAND4, AGMAT, NRP1, AVEN, HPS6, SLC35F1,
SLC44A2, RAB36, AADAT, ECHS1, KRABD2, CLIP4, SGSH, FOSL2, LRRC8A, LGMN, FKRP, GNG11, A2M, FRMD5, NR1D1, PPP3CB, IFITM10, MARCHF5, EPHB2, ZFP36L2, ARHGAP5, GALNT14, FUZ, SPOCK1, VWF,
EBF4, AKIRIN2, NR1D2, SLC39A13, WNK1, EIF3G, EVC2, SCAMP4, CENPB, GALNT18, TP53I3, YWHAB, HNRNPUL1, GOSR1, GRINA, SCPEP1, ABI3BP, RBMS2, N4BP1, SCARA3, FLII, CRISPLD2, ADAMTS17, CTNS, S100A6,
CHST7, PPDPF, TRIM62, IRAK3, HABP4, SURF2, CDK20, RTL8A, RBBP9, MAP7D1, HNRNPA0, KIAA0408, ZBTB7A, HGSNAT, EXOC6B, RCAN3, CTNNA1, GPX3, MGRN1, TNRC18, ZC3H4, RNF13, RNF144B, KDSR, ANKRD44,
ZNF263, PBXIP1, PPP3R1, MYO18A, TMEM132A, RNF126, RNF103-CHMP3, SF3A2, VAV2, DERL2, NPDC1, SMARCE1, COL12A1, KCTD12, SPARC, CNDP2, UBALD1, ZC3H18, ARHGEF17, FERMT2, PTPRE, RBCK1, PMVK, SRCAP, RABEP2,
TNFRSF1A, HECA, PBX1, ZNF737, GPR137, DNAJC14, FSCN2, SLC9A1, RABL2B, PLEKHA7, GPBAR1, PDLIM2, ATF5, FYN, SLC38A10, FBXL5, SMAP1, ADM, HHIPL1, VPS53, EVI5L, RFNG, CHMP1B, SF3B2, EDN1,
NSFL1C, PCDHB13, CLMN, ETNK2, FOXO3, LRIG3, TTYH3, TMEM109, BRD4, PDE6D, OVCA2, APPL2, TMEM51, SETD7, TOLLIP, PPFIBP1, ACOX3, SAFB, RAD23A, SAFB2, HOOK1, AZIN1, TP53I13, B4GALT6, CC2D2A,
SGPL1, CLIP3, SLC66A2, PNMA1, MARK4, SMAD4, COL6A2, PCBP3, NDUFAF3, NACAD, CAVIN3, OTUD1, OLFML3, FOS, GPC3, DNAJC30, SLC25A6, KRCC1, CDO1, MBNL3, TSHZ3, DPYD, ARRB2, FCGRT, PTOV1,
ZBTB18, NFE2L1, EEIG1, ARL8A, CERS6, IFI16, WWTR1, TYSND1, PSMB8, FAM89B, RNF38, KLF6, ZFP36, GABARAPL1, CEMIP, DYNLRB1, TRERF1, BAD, PATZ1, PIK3R1, SYNM, ATP5F1D, RIPOR1, SORCS2, STK33,
RIGI, PGLS, SMO, ZFP37, FAHD1, NAV2, CASP7, H3C6, EIF1, ADGRG6, MXD4, TIGAR, SLC25A11, HSF1, FIG4, TNFSF12, ERBB2, PLPP3, TOB1, ST6GALNAC2, STIMATE-MUSTN1, HSD17B14, TNC, GEM, WBP11,
NIT1, SMAD9, STAC, ROBO3, SBF1, SRRT, PML, CD9, ZC3H13, GALNT15, LAMTOR1, CLPTM1, ARHGAP10, P2RY2, SLC9A7, VEGFB, ANG, WDR6, SAMD14, EMC9, PCIF1, GIPC1, ODF2L, LENG1, H1-10,
NSUN7, RNF10, RAPGEF1, SDK2, GMFB, RERE, NRG1, ENG, HEXIM2, PIP4K2B, IRF2BP1, KIF5C, RAP2A, MRFAP1, SLC27A1, CNOT3, VLDLR, UBQLN2, ARHGAP23, RAB5C, PCDHB3, ZNF503-AS2, BRD3, CTTNBP2NL, PIP5K1C,
PRKD1, FGD4, CALHM2, RRAGA, PFKFB3, C18orf32, ZNF414, MYPOP, CTIF, CRIP2, SLC35C1, AEBP1, NBL1, NCOA2, SP2, HIVEP2, LENG9, ANTXR1, THBS1
